Glycogenosis, Type IB
Mus musculus, PathWhiz, Enrichment Map gene sets

Identifier: PW122117
Note: members projected from human orthologs

Genes (14):
- Galm (galactose mutarotase)
- Tpi1 (triosephosphate isomerase 1)
- Eno1b (enolase 1B, retrotransposed)
- G6pc1 (glucose-6-phosphatase catalytic subunit 1)
- Pank4 (pantothenate kinase 4)
- Pck1 (phosphoenolpyruvate carboxykinase 1, cytosolic)
- Pgam2 (phosphoglycerate mutase 2)
- Aldoa (aldolase A, fructose-bisphosphate)
- Slc25a11 (solute carrier family 25 (mitochondrial carrier oxoglutarate carrier), member 11)
- Mpc1 (mitochondrial pyruvate carrier 1)
- Gpi1 (glucose-6-phosphate isomerase 1)
- Fbp1 (fructose bisphosphatase 1)
- Mdh2 (malate dehydrogenase 2, NAD (mitochondrial))
- Hk2 (hexokinase 2)
